Organism: Caenorhabditis elegans
Source: WormCat

Genes (59):
- sri-25 (G_PROTEIN_RECEP_F1_2 domain-containing protein)
- sri-60 (Serpentine Receptor, class I)
- sri-62 (Serpentine Receptor, class I)
- sri-37 (Serpentine Receptor, class D (Delta))
- sri-19 (Serpentine Receptor, class H)
- sri-48 (Serpentine Receptor, class T)
- sri-26 (Serpentine Receptor, class I)
- sri-9 (G protein-coupled receptor)
- sri-31 (Serpentine Receptor, class I)
- sri-14 (Serpentine Receptor, class I)
- sri-18 (Serpentine Receptor, class T)
- sri-6 (Serpentine Receptor, class T)
- sri-20 (Serpentine Receptor, class I)
- sri-71 (Serpentine Receptor, class I)
- sri-36 (Serpentine Receptor, class I)
- sri-12 (G protein-coupled receptor)
- sri-47 (Serpentine Receptor, class T)
- sri-45 (Serpentine Receptor, class I)
- sri-13 (Serpentine Receptor, class I)
- sri-51 (Serpentine Receptor, class I)
- sri-53 (Serpentine Receptor, class H)
- sri-32 (Serpentine Receptor, class I)
- sri-77 (Serpentine Receptor, class I)
- sri-38 (Serpentine Receptor, class I)
- sri-66 (G protein-coupled receptor)
- sri-43 (G protein-coupled receptor)
- sri-10 (G protein-coupled receptor)
- sri-4 (G protein-coupled receptor;Serpentine Receptor, class I)
- sri-2 (Serpentine Receptor, class H)
- sri-61 (Serpentine Receptor, class H)
- sri-67 (G protein-coupled receptor)
- sri-30 (Serpentine Receptor, class I)
- sri-50 (Serpentine Receptor, class H)
- sri-42 (Serpentine Receptor, class I)
- sri-29 (Serpentine Receptor, class I)
- sri-28 (Serpentine Receptor, class H)
- sri-33 (Serpentine Receptor, class I)
- sri-5 (Serpentine Receptor, class H;Serpentine Receptor, class T)
- sri-15 (Serpentine Receptor, class I)
- sri-21 (Serpentine Receptor, class I)
- sri-39 (Serpentine Receptor, class I)
- sri-65 (Serpentine Receptor, class H)
- sri-54 (Serpentine Receptor, class H)
- sri-16 (Serpentine Receptor, class I)
- sri-73 (Serpentine Receptor, class I)
- sri-69 (Serpentine Receptor, class H)
- sri-70 (Serpentine Receptor, class I)
- sri-11 (Serpentine Receptor, class I)
- sri-40 (Serpentine Receptor, class I)
- sri-63 (Serpentine Receptor, class I)
- sri-7 (Serpentine Receptor, class I)
- sri-46 (G protein-coupled receptor;Serpentine Receptor, class I)
- sri-1 (Serpentine Receptor, class H)
- sri-27 (Serpentine Receptor, class H)
- sri-78 (Serpentine Receptor, class I)
- sri-17 (Serpentine Receptor, class H)
- sri-24 (Serpentine Receptor, class H)
- sri-57 (Serpentine Receptor, class I)
- sri-34 (Serpentine Receptor, class I)

Category: Transmembrane protein: seven transmembrane receptor: sri
